Set: transcription coactivator activity (GO:0003713)
Species: Caenorhabditis elegans
Database: WormEnrichr library GO Molecular Function AutoRIF
Set type: genes linked to the term through PubMed papers that mention both

Genes (15):
wdr-46, daf-16, let-60, unc-5, lit-1, mom-4, mdt-15, bar-1, cbp-1, nhr-49, aak-2, wrm-1, sir-2.1, nhr-66, lin-1
